# Putative myogenic progenitor cell, Undefined

Organism: Homo sapiens
Source: CellMarker 2.0
Tissue: Undefined
Condition: normal

Marker genes (1):
- PAX7 (paired box 7): experiment (PMID 32011235)

Papers: Transcriptional landscape of myogenesis from human pluripotent stem cells reveals a key role of TWIST1 in maintenance of skeletal muscle progenitors. eLife 2020 (PMID 32011235)
